# ZSCAN1 (zinc finger and SCAN domain containing 1)

Organism: Homo sapiens
Source: ChEA3 tissue library, upper GI
Content: genes co-expressed with the factor in samples of this tissue

Co-expressed genes (300):
SINHCAFP1, RP11-288G3.3, MAP6D1, AC008264.4, PTTG2, RP11-454H13.1, RPL23AP57, RP11-365H23.1, RP11-330L19.1, PPIAL4F, IGFL1, C22orf15, RP11-538P18.1, CTD-3193K9.1, FOXJ1, RPS26P15, RP11-336N8.3, CFAP161, RLN2, RPS20P4, HLA-H, TCP11, AC097523.1, MEF2B, RPSAP12,
ZNF85, AC006539.2, RPL35P5, RPLP2P1, PYGO2, WNT4, ZFHX2, RPL12P8, SPAG1, SNX24, IFT70A, TEKT3, AC127070.1, PARS2, RSPH9, SERPINI2, SCFD2, H2BC16P, PEMT, RP13-235E23.1, TM7SF2, CAPSL, MNMIP1, IRX3, RPL12P35,
RP11-244J10.1, BNIP3P1, MRPL34, FBXL6, POLD1, TMEM37, AC016712.1, FBXW9, RP11-299L17.1, CHMP1A, KNDC1, RPL34P27, CCNA1, DPY19L1, CA11, KLHL17, RPS3AP22, C7orf57, SLC29A3, ALOX15, WDR54, TBC1D31, B3GAT3, HDAC11, COMT,
PIH1D1, ZNF296, TEKT2, AKAP7, RP11-162A23.5, GS1-393G12.13, RP11-490K7.1, C11orf52, RPL7AP11, NMU, RPL9P28, RP11-57C13.5, TLCD4-RWDD3, C19orf33, AGBL4, EGLN1, ATP6V1H, SNRPGP15, C11orf65, RP11-691N7.6, ENDOG, CELA3B, H3C12, PNKD, RPL37P2,
RP5-994D16.12, SAP30, RPL34P6, RP13-104F24.1, RP11-501M7.1, KIF19, KDM8, AGPAT1, ABCA13, NTRK1, SUGCT, PRPF18, BUD31, TAB1, ZNF32, UPK2, CLDN10, CD19, RP11-134K1.2, RAB11A, SLC9A6, AK2, POLR2L, IPMK, RP11-51L5.2,
RP11-253E3.1, RP11-179H18.5, CPEB3, PSMG1, RP11-361M4.1, SPATA18, LAMTOR4, GRAMD1C, CPVL, CHST9, COG2, CAPNS2, DBI, HOXC11, CHKB-CPT1B, ZNF594, ZBED11, NARS2, JTB, TRIM6, DNAH14, AC105052.1, SPMIP6, RP11-467J12.4, RPL31P63,
RP11-64D22.1, NAA20, PNMA8A, ALG1L1P, APOO, DPM3, EIF3EP1, SPATA6, AC002398.9, CDK9, RPS23P8, SUMO3, RMC1, TMEM52, CHMP2A, RPS19P1, ZNF599, LIPC, HNRNPA1L2, UBE2I, BAMBI, RP11-353H3.1, BSPRY, PPP1R1B, PLAC8,
MT1F, GSDMD, CRIP1, WHRN, DCAF15, CEP41, ORAI1, NEBL, DCDC2, UMAD1, TRIM7, DBF4B, TTC6, ZNF433, PORCN, CA8, TYSND1, MGAT2, UQCR10, TPT1, PEX39, PKD2L2, NUDC, POLD2, TNFRSF13B,
MTFR1, TNFAIP8, SMIM31, PGP, RPS26, LAMTOR2, CCDC136, RPL3P3, H3C9P, AB019441.29, CDC45, EVL, NDUFA8, RNFT1, TMCC1, RAPGEF4, CAPN12, SAMD15, PET100, MTHFSD, VCF2, SLC1A1, HOXA10, SLU7, C1orf50,
PTPRT, RP11-215A21.2, PHB1, HNF4G, SNURF, UQCC5, TSPYL5, RP11-326E7.1, NMNAT1P1, RPS3AP30, AC010733.5, TRIM24, TRMT112, RP11-93K22.1, MPP7, NIT2, H2BC6, MORN1, DLGAP5, TM2D2, DRC2, S100P, FAM86JP, DMAP1, MYCBP,
RP11-111K18.1, C1orf115, SKP1P1, MTND4P35, MTMR14, USP8P1, RP11-51L5.5, ASAH2B, CMTM5, RPS23P1, TMEM218, NUCB2, PAK2, RP11-349N19.2, CLXN, HOXA3, DEFB1, CRIPAK, RPS7P1, FLYWCH2, SMTNL2, KICS2, NUDT22, GNA11, TATDN1,
SOX2, PBDC1, ZNF607, ODF2, TRAPPC4, FABP5P10, RP11-449H3.3, MRPL14, CAAP1, SETD6, TNFAIP6, RP11-734J24.1, AL928654.7, ANKRD20A7P, OTOG, MYOM2, ARL8A, PCBD2, KATNB1, RP11-159F24.2, EVA1A, METTL15P1, EID2B, SH2D4A, SDHAF3
